microRNA set: IFT52
Species: Homo sapiens
Database: miEAA, NPInter mature

microRNAs (16):
hsa-miR-1260b, hsa-miR-199a-3p, hsa-miR-199b-3p, hsa-miR-19a-3p, hsa-miR-2053, hsa-miR-26b-3p, hsa-miR-301b-3p, hsa-miR-3145-3p, hsa-miR-3167, hsa-miR-4320, hsa-miR-454-3p, hsa-miR-512-3p, hsa-miR-592, hsa-miR-641, hsa-miR-758-3p, hsa-miR-876-3p
